Disease: vaccinia
Species: Mus musculus
Database: Rat Genome Database disease ontology annotations
Description: A viral infectious disease that results in infection, located in skin, has material basis in Vaccinia virus (Orthopoxvirus vaccinia), which is used as a live vaccine against smallpox. The virus is transmitted by contact with the vaccination site before it has healed, or transmitted by fomites that have been contaminated with live virus from the vaccination site. The infection has symptom rash, has symptom fever, and has symptom body aches.
Identifier: DOID:3298
Synonyms: vaccinia infection; vaccinia infections; vaccinias; vaccinia virus infection; vaccinia virus infections
Parent terms: is a milker's nodule
Evidence codes: IMP mutant phenotype

Genes annotated directly (6):
- Eif2ak2 (eukaryotic translation initiation factor 2-alpha kinase 2): severity, IMP PMID:11967338 | susceptibility, IMP PMID:20943971
- Ripk3 (receptor-interacting serine-threonine kinase 3): exacerbates, IMP PMID:19524513
- Rnasel (ribonuclease L (2', 5'-oligoisoadenylate synthetase-dependent)): severity, IMP PMID:11967338 | susceptibility, IMP PMID:20943971
- Foxp3 (forkhead box P3): IMP PMID:20548030
- Mavs (mitochondrial antiviral signaling protein): treatment, IMP PMID:26849062
- Was (Wiskott-Aldrich syndrome): severity, IMP PMID:15681416
